Organism: Homo sapiens
Source: Harmonizome dataset TargetScan Predicted Nonconserved microRNA Targets
Set type: microRNA
Association: target gene-microRNA associations predicted using nonconserved miRNA seed sequences
Measurement: association by computational motif search

Genes (344):
SAMD9, TIMM23, ARAP2, TSFM, COL3A1, ROS1, GNPTG, PCDHB3, MRE11, ASPH, LYST, EYS, ESYT3, TMEM200A, CLEC2D, SKIC3, OSBPL9, CCAR1, LRRN3, DERL2, VTA1, TAF1, ABL2, RAB14, GTF3C3,
SRSF1, MAGEB6, NIT1, AIG1, MAGEB4, PDZD2, PEX10, BCAM, CDK15, PGBD4, GOLGA6L10, HSFY1, STS, HSFY2, SCAPER, ZFYVE16, SNTN, FLT1, CFAP52, SEC24D, CYCS, SHPRH, ZKSCAN8P1, PLXDC1, PLPP5,
ZNF695, NUPR2, KRTAP19-6, CDC5L, DARS1, MLLT11, PIEZO2, MTMR2, STX12, KIF5B, SUGCT, SUCNR1, NFASC, MAK16, C7orf57, PCNP, PLAGL2, TSTD2, SPTLC3, PRKACG, TMTC1, MRPL35, LINC02694, CCDC34, PMP22,
AFF4, ADAMTS4, BZW1, WIPI2, TMEM229A, SLC13A3, PGM2, TSLP, GPR155, NRG2, FAM180A, WDR11, CTTNBP2, SLC2A12, RPL37, SDAD1, SETD1B, MEIOB, SERPINB8, CHMP5, NDUFB5, PDGFB, VPS37C, ADAM12, SEC63,
SLITRK3, ZNF175, PALM2AKAP2, SRP9, CHST12, DMBX1, SIAH3, KBTBD13, PKD1L1, SNX24, SLC45A2, ZNF90, UBA1, PRSS58, ITPR3, ZYG11B, SEC61A2, TADA1, ZNF577, TMEM220, HOMEZ, RHBDD1, KRT40, DIP2A, CACYBP,
C14orf39, WTAP, WBP1L, S100A3, C21orf91, SRGN, SPATA31D3, FSD1, NCOA1, TPCN1, FXYD6, ZSCAN26, PLP2, CAMK1G, RAB30, SLC6A4, TOMM7, ZNF578, L3MBTL3, NT5C3A, TXNDC16, TBP, GMNC, CFAP53, GLIPR1,
INPP5E, SPATA12, AHR, ZC3HAV1L, NID1, FRS2, SRBD1, TMCO4, CA5B, ALDH1B1, KCNJ14, RBM43, TDP2, SPATA6, MIDEAS, GGCX, ABCC9, ZC3H13, VSTM4, RFX7, VAX1, CCDC25, NRG1, OR2H1, APH1B,
CD86, KNOP1, CDC25A, DPH6, SRSF4, SPTBN2, ELOA2, ATAD3C, HNF1B, TTC13, DELEC1, ADGRG5, CRMP1, TRAPPC13, MTCH2, UBAP1, PDK4, BMP2K, LIN28B, SELL, PTPRN2, CADM2, B3GNT4, SPTLC1, SLC37A2,
PLAA, SLC2A1, TBC1D12, MAP3K20, MUC20, GPR183, DRD1, PPBP, NBR1, PDS5B, HSF2, COQ8A, HMBOX1, DPH3, GGACT, MARCKS, MMP19, RAB11FIP1, PIN4, CEP170, CLEC4G, F5, PROM1, SCN3A, MED23,
PLBD2, LLPH, SNAPC3, MS4A1, TRPC5OS, XPO7, DDHD2, ZSWIM2, CYP3A7, SEPTIN7, PLPPR1, LURAP1L, QDPR, CCDC179, KRTAP2-2, GRIN2A, EXTL2, LRRC8D, CCT5, CCDC85A, ADD3, IQGAP1, LAMP3, CYB5D1, RAB8B,
TCP10L2, ETV7, YWHAQ, IL17RD, PRKAA1, FNDC5, FOXI2, TMCC3, TXLNGY, MYT1, PROC, XK, SYNCRIP, KRT85, SMTNL2, GAS2L2, GPX8, MORN4, HOXA4, COL1A2, RIPK2, MAGOHB, MYO3B, DENND4A, SPOPL,
EREG, SP6, CTNS, GSTM2, FSTL1, GARIN3, BRK1, EPS8, TMEM45A, ALDH7A1, MCF2L, TMEM222, NUS1, FEM1A, NR4A2, SHISA7, ZNF474, SGMS2, FGF12, MEGF10, SLC30A10, DEXI, PAPSS2, STX7, UBE2J1,
ANXA5, SDK1, ARL6IP1, KRT71, NAPB, SLC35F1, PAPOLB, PRPF38A, COXFA4, PRMT3, ARK2C, VWA2, ZNF322, RPAP2, MBL2, EXOSC3, EPRS1, GDA, TF, ODF2L, RBL2, IFNA8, RP1L1, CHRNB1, CYP3A4,
SLC33A1, LRRC27, UBE2W, CRB2, TAFA4, SERF1B, PKHD1, ZNF214, SERF1A, HIVEP1, NAP1L1, SANBR, RUFY1, NUDT15, SNRPA1, TNFSF15, SIRAL1, SNX9, ELOA

Gene list: hsa-miR-4653-3p
Link: http://www.targetscan.org/cgi-bin/targetscan/vert_70/targetscan.cgi?mirg=hsa-miR-4653-3p
